# metencephalon development

Organism: Mus musculus
Source: Gene Ontology annotations
Aspect: biological process
Evidence codes: IEA electronic annotation; IGI genetic interaction; IMP mutant phenotype

The process whose specific outcome is the progression of the metencephalon over time, from its formation to the mature structure.

Genes annotated directly (4):
- Kat2a (K(lysine) acetyltransferase 2A): acts upstream of or within, IMP PMID:17325035
- Otx1 (orthodenticle homeobox 1): acts upstream of or within, IGI with Otx2 PMID:20816794 | involved in, IEA
- Otx2 (orthodenticle homeobox 2): acts upstream of or within, IGI with Otx1 PMID:20816794 | involved in, IEA
- Wnt1 (WNT family member 1): acts upstream of or within, IMP (results in development of future hindbrain) PMID:2205396

Further genes annotated to more specific terms (148):
- Aars1 (alanyl-tRNA synthetase 1)
- Abat (4-aminobutyrate aminotransferase)
- Abl1 (Abl proto-oncogene 1, non-receptor tyrosine kinase)
- Abl2 (ABL proto-oncogene 2, non-receptor tyrosine kinase)
- Agtpbp1 (ATP/GTP binding protein 1)
- Agtr2 (angiotensin II receptor, type 2)
- Arcn1 (archain 1)
- Ascl1 (achaete-scute family bHLH transcription factor 1)
- Atf2 (activating transcription factor 2)
- Atg7 (autophagy related 7)
- Atic (5-aminoimidazole-4-carboxamide ribonucleotide formyltransferase/IMP cyclohydrolase)
- Atp2b2 (ATPase, Ca++ transporting, plasma membrane 2)
- Atp7a (ATPase, copper transporting, alpha polypeptide)
- Atrn (attractin)
- Atxn2 (ataxin 2)
- B4galt2 (UDP-Gal:betaGlcNAc beta 1,4- galactosyltransferase, polypeptide 2)
- Bcl2 (B cell leukemia/lymphoma 2)
- Cacna1a (calcium channel, voltage-dependent, P/Q type, alpha 1A subunit)
- Caps2 (calcyphosphine 2)
- Cbln1 (cerebellin 1 precursor protein)
- Cbs (cystathionine beta-synthase)
- Ccdc134 (coiled-coil domain containing 134)
- Ccr1 (C-C motif chemokine receptor 1)
- Cd3e (CD3 antigen, epsilon polypeptide)
- Cdk5 (cyclin dependent kinase 5)
- Cdk5r1 (cyclin dependent kinase 5, regulatory subunit 1)
- Cdk5r2 (cyclin dependent kinase 5, regulatory subunit 2)
- Cend1 (cell cycle exit and neuronal differentiation 1)
- Clp1 (CLP1, cleavage and polyadenylation factor I subunit)
- Cntn1 (contactin 1)
- Cntnap2 (contactin associated protein-like 2)
- Comt (catechol-O-methyltransferase)
- Coq8b (coenzyme Q8B)
- Cplane1 (ciliogenesis and planar polarity effector 1)
- Crk (Crk proto-oncogene, adaptor protein)
- Crkl (Crk like proto-oncogene, adaptor protein)
- Dab1 (disabled 1)
- Dixdc1 (DIX domain containing 1)
- Dll1 (delta like canonical Notch ligand 1)
- En1 (engrailed 1)
- Ezh2 (enhancer of zeste 2 polycomb repressive complex 2 subunit)
- Faim2 (Fas apoptotic inhibitory molecule 2)
- Fbxo41 (F-box protein 41)
- Fcgr2b (Fc receptor, IgG, low affinity IIb)
- Fktn (fukutin)
- Foxc1 (forkhead box C1)
- Foxp2 (forkhead box P2)
- Fzd4 (frizzled class receptor 4)
- Gabrb3 (GABRB3, gamma-aminobutyric acid type A receptor subunit beta 3)
- Gart (phosphoribosylglycinamide formyltransferase)
- Gas1 (growth arrest specific 1)
- Gba1 (glucosylceramidase beta 1)
- Gbx2 (gastrulation brain homeobox 2)
- Gdf10 (growth differentiation factor 10)
- Gli1 (GLI-Kruppel family member GLI1)
- Gli2 (GLI-Kruppel family member GLI2)
- Gnpat (glyceronephosphate O-acyltransferase)
- Gpr161 (G protein-coupled receptor 161)
- Gpx4 (glutathione peroxidase 4)
- Grid2 (glutamate receptor, ionotropic, delta 2)
- Grin1 (glutamate receptor, ionotropic, NMDA1 (zeta 1))
- Grin3a (glutamate receptor ionotropic, NMDA3A)
- Hap1 (huntingtin-associated protein 1)
- Herc1 (HECT and RLD domain containing E3 ubiquitin protein ligase family member 1)
- Hoxa1 (homeobox A1)
- Hoxb1 (homeobox B1)
- Hspa5 (heat shock protein family A (Hsp70) member 5)
- Hspa8 (heat shock protein family A (Hsp70) member 8)
- Igf1r (insulin-like growth factor I receptor)
- Igsf3 (immunoglobulin superfamily, member 3)
- Kcnc1 (potassium voltage gated channel, Shaw-related subfamily, member 1)
- Kcne1 (potassium voltage-gated channel, Isk-related subfamily, member 1)
- Kif14 (kinesin family member 14)
- Klhl1 (kelch-like 1)
- Kndc1 (kinase non-catalytic C-lobe domain (KIND) containing 1)
- L1cam (L1 cell adhesion molecule)
- Ldb1 (LIM domain binding 1)
- Lhx1 (LIM homeobox protein 1)
- Lhx5 (LIM homeobox protein 5)
- Lmx1a (LIM homeobox transcription factor 1 alpha)
- Lmx1b (LIM homeobox transcription factor 1 beta)
- Lpar1 (lysophosphatidic acid receptor 1)
- Lrp6 (low density lipoprotein receptor-related protein 6)
- Map2k1 (mitogen-activated protein kinase kinase 1)
- Mdk (midkine)
- Mecp2 (methyl CpG binding protein 2)
- mt-Co1 (cytochrome c oxidase I, mitochondrial)
- mt-Nd4 (NADH dehydrogenase 4, mitochondrial)
- Myh10 (myosin, heavy polypeptide 10, non-muscle)
- Myo16 (myosin XVI)
- Naglu (alpha-N-acetylglucosaminidase (Sanfilippo disease IIIB))
- Nanos1 (nanos C2HC-type zinc finger 1)
- Nav2 (neuron navigator 2)
- Ncoa1 (nuclear receptor coactivator 1)
- Ncstn (nicastrin)
- Neurod1 (neurogenic differentiation 1)
- Neurod2 (neurogenic differentiation 2)
- Nfix (nuclear factor I/X)
- Nlgn4l (neuroligin 4-like)
- Nr2c2 (nuclear receptor subfamily 2, group C, member 2)
- Nrxn1 (neurexin I)
- Ogdh (oxoglutarate (alpha-ketoglutarate) dehydrogenase (lipoamide))
- Ophn1 (oligophrenin 1)
- Pantr2 (POU domain, class 3, transcription factor 3 adjacent noncoding transcript 2)
- Pcnt (pericentrin (kendrin))
- Pdss2 (prenyl (solanesyl) diphosphate synthase, subunit 2)
- Pfdn1 (prefoldin 1)
- Phox2a (paired-like homeobox 2a)
- Pianp (PILR alpha associated neural protein)
- Prox1 (prospero homeobox 1)
- Psap (prosaposin)
- Psen1 (presenilin 1)
- Ptbp2 (polypyrimidine tract binding protein 2)
- Ptf1a (pancreas specific transcription factor, 1a)
- Ptpn11 (protein tyrosine phosphatase, non-receptor type 11)
- Ptprs (protein tyrosine phosphatase receptor type S)
- Rere (arginine glutamic acid dipeptide (RE) repeats)
- Rfx4 (regulatory factor X, 4 (influences HLA class II expression))
- Rora (RAR-related orphan receptor alpha)
- Rpgrip1l (Rpgrip1-like)
- Samd4b (sterile alpha motif domain containing 4B)
- Scrib (scribbled planar cell polarity)
- Sdf4 (stromal cell derived factor 4)
- Sec24b (SEC24 homolog B, COPII coat complex component)
- Sema4c (sema domain, immunoglobulin domain (Ig), transmembrane domain (TM) and short cytoplasmic domain, (semaphorin) 4C)
- Serpine2 (serine (or cysteine) peptidase inhibitor, clade E, member 2)
- Sez6 (seizure related gene 6)
- Sez6l (seizure related 6 homolog like)
- Sez6l2 (seizure related 6 homolog like 2)
- Skor2 (SKI family transcriptional corepressor 2)
- Slc25a46 (solute carrier family 25, member 46)
- Slc4a7 (solute carrier family 4, sodium bicarbonate cotransporter, member 7)
- Smo (smoothened, frizzled class receptor)
- Sptbn2 (spectrin beta, non-erythrocytic 2)
- Sstr1 (somatostatin receptor 1)
- Trnp1 (TMF1-regulated nuclear protein 1)
- Trp53 (transformation related protein 53)
- Ttbk2 (tau tubulin kinase 2)
- Ttc21b (tetratricopeptide repeat domain 21B)
- Ttll1 (tubulin tyrosine ligase-like 1)
- Tuba1a (tubulin, alpha 1A)
- Ulk1 (unc-51 like kinase 1)
- Uqcrq (ubiquinol-cytochrome c reductase, complex III subunit VII)
- Usp9x (ubiquitin specific peptidase 9, X chromosome)
- Whrn (whirlin)
- Wnt7a (WNT family member 7A)
- Zbtb18 (zinc finger and BTB domain containing 18)
- Zfp365 (zinc finger protein 365)

Identifier: GO:0022037
Parent terms: is a animal gross anatomical part developmental process; part of hindbrain development
Child terms with annotated genes: pons development (16); cerebellum development (137)
